Berne virus: curated Gene Ontology annotations
Source: UniProt-GOA
Evidence codes: IDA direct assay

cysteine-type peptidase activity (molecular function, GO:0008234)
- 1a (Replicase polyprotein 1a): enables, IDA PMID:33800523
